ppp2r3c
Homo sapiens, Harmonizome dataset GeneRIF Biological Term Annotations

protein phosphatase 2, regulatory subunit B'', gamma. This gene encodes a regulatory subunit of the serine/threonine phosphatase, protein phosphatase 2. This protein is localized to both nuclear and cytoplasmic regions depending on cell cycle phase. Homozygous conditional knockout mice for this gene exhibit reduced numbers and impaired proliferation of immune system B cells. This protein may regulate the expression of the P-glycoprotein ATP-binding cassette transporter through its phosphatase activity. Alternative splicing results in multiple transcript variants. [provided by RefSeq, Feb 2015] (NCBI Entrez Gene Database, 55012)

Set type: biological term
Association: gene-biological term associations from literature-supported statements describing functions of genes
Measurement: association by literature curation

Genes (2):
- PPP2R3C (protein phosphatase 2 regulatory subunit B''gamma)
- ABCB1 (ATP binding cassette subfamily B member 1)
